Disease: Mild cognitive disorder
Species: Homo sapiens
Database: DisGeNET, all sources
UMLS: C1270972
Class: Mental or Behavioral Dysfunction

Score 0.3 or more (9):
APP CLU SORL1 PICALM BIN1 CR1 NECTIN2 CACNA1C TAFA2

Score 0.1 to 0.3 (12):
APOE, BCHE, BDNF, CSF2, ACE, LAMC2, MAPT, NEFL, AGPS, SMUG1, MCIDAS, PALM2AKAP2

Score below 0.1, mostly text-mined (409):
CHI3L1, NRGN, CDR1, IL1B, IL6, NGF, PSEN1, TNF, BACE1, RUNX1T1, AKR1C4, CST3, GRN, IGF1, SNAP25, SNCA, ADIPOQ, SERPINE1, TOMM40, MIR206, ACHE, PARP1, ALB, BLVRA, COMT,
PAEP, PSEN2, SCD, CCL2, SOD1, TP53, VEGFA, VSNL1, ADAMTS2, SERPINA3, ABCA1, CP, DPP4, HFE, HMOX1, IL10, PIN1, SCN8A, SLC6A3, TTR, CYP46A1, WDHD1, SYNM, SIRT1, TREM2,
LRRK2, ACTG1, ACTG2, ADAM10, ADORA2A, AGER, APOA1, ASL, BCL2, C3, CASP2, CD40, CHAT, CHRNA4, COL11A2, CRP, CTSB, DNMT3A, DNMT3B, GDNF, GSK3B, HCRT, HIF1A, HP, IGFALS,
IGFBP3, IL1A, CXCL8, IMPA1, LCN2, LEP, MTHFR, NOS3, NTSR1, OGG1, PON1, PPY, PRNP, PTPN4, RAB5A, MOK, S100B, SHBG, TRPC6, VGF, VIP, RAB7A, BRAP, KL, FHL5,
CEBPZ, ABCA7, ACOT7, WWC1, SYNE1, GAL, MS4A6A, CREB3L1, COPD, RAB7B, ACTBL2, MIR132, MIR146A, POTEKP, POTEM, AD10, AD11, ACVRL1, ACY1, ADM, ADRA2B, AGRP, JAG1, ALOX5, ALOX15,
ANXA5, APLP1, APOC1, APOC2, APOC3, KLK3, AR, BNIP3, TSPO, CA2, DDR1, SLC25A20, CAMK2A, CASP1, CASP3, CAT, CBS, CCK, CD33, CD36, LRBA, CFL2, CHRNA7, CNR1, CSF1R,
CTRL, CYP2B6, DBH, DLST, DMD, DOCK3, DRD2, DSC3, EFNA5, ELK3, ENO2, EPHA1, ESR1, ESR2, F3, FABP6, FANCB, FOXO3, FPR2, GABPA, GABRB2, GAP43, GBA1, GCG, GFAP,
GHR, GHRH, CBLIF, GLP1R, CMKLR2, GPT, GUSB, HDAC1, HDAC2, HMGCR, HMOX2, HTR2A, IAPP, IFNA1, IFNA13, IGFBP2, IGHG3, IL1RAP, IL1RN, IL2, IL4, IL18, INPP5B, KLC1, KRT14,
L1CAM, LAMA2, LEPR, LGALS9, LPA, LRP1, LRP2, LRP5, MFGE8, MELTF, MIF, CXCL9, MAP3K10, MME, MPG, MPST, MSD, MUSK, MMUT, NDUFS3, NFATC2, NFATC4, NFE2L2, NFKB1, NGFR,
NPTX1, NPTX2, NTF3, NTF4, OPRK1, OPRM1, PAFAH1B1, PAM, REG3A, PDE4A, PER1, PIK3CA, PIK3CB, PIK3CD, PIK3CG, SERPINF2, PLXNA2, PNN, PPL, PKIB, EIF2AK2, WNK3, PRSS3, RELN, RAB27A,
RAP1GDS1, RAPSN, REN, RENBP, REST, RGS2, RPL29, RYR2, RYR3, CX3CL1, SELE, SELP, SGCA, ST6GAL1, SLC6A4, SMARCA1, SOD2, ST13, STX1A, SYP, TGFB2, THY1, TNFRSF1A, TPM1, PHLDA2,
TYK2, UBE2B, UBE2I, VCAM1, VDAC1, VDR, EZR, SLC30A1, LRP8, PLA2G7, TAM, SMC1A, H4C9, H4C1, H4C4, H4C6, H4C12, H4C11, H4C3, H4C8, H4C2, H4C5, H4C13, H4C14, SRPX,
LGR5, TCAP, SUCLA2, HDAC3, SYNJ1, SYNJ2, ARHGEF7, WASF1, SELENBP1, ARTN, SLC16A4, SLC16A3, AIMP1, NRXN3, ATG5, GDF15, CLOCK, HDAC4, MFN2, IL18BP, WASF2, TSHZ1, TCIRG1, COG5, KAT5,
PLK2, EDAR, FASTK, FERMT2, KLK8, SYNPO, MSRB2, DKK1, PDZD2, NBEAL2, MCF2L, ADNP, TARDBP, NPTXR, PRND, PLD3, BACE2, SOSTDC1, LRIT1, SIT1, REM1, RGCC, SETD2, RMC1, DNMT3L,
UBQLN1, PILRA, ASCC1, MEMO1, ABI3, CLEC1B, NME8, PLA1A, UBR5, GSAP, TREM1, CCHCR1, DCHS2, APTX, INTS11, MSTO1, CDK5RAP2, SPC25, IL21, SRR, BCAN, HHIP, MMEL1, SHCBP1, DHDDS,
FLAD1, EBPL, KDM2B, PPP1R9B, LMF2, AD7, H4C16, NANP, LYPD4, C9orf72, ZNF804B, KIF6, IFNL3, AD8, NDUFS7, SMIM20, CIMT, MIRLET7B, MIR134, MIR210, MIR22, MIR223, MIR320A, MIR384, H4C15,
MIR193B, NPS, C20orf181, AD12, MCI2, LINC01672, LINC01080, LOC102724560, H3P40
